Organism: Homo sapiens
Source: Enrichr library Rare Diseases GeneRIF ARCHS4 Predictions
Set type: genes associated with a disease
Resource: https://www.ncbi.nlm.nih.gov/gene/about-generif

Genes (200):
EPSTI1 GIMAP5 CCL3 S100A4 NKG7 TYMP CD163 ZYX LBH EMP3 LTBP2 JAK3 MRGPRF CALHM2 VAMP5 RELB PML ADAMTS4 CXCL11 HELZ2 SHFL CMPK2 LAMA2 TRPA1 RHOQ
CD8A TNFAIP8 PLEKHO2 PPP1R18 CD3E GMFG SLC15A3 PARP10 CHRM2 ISG20 OASL CEBPB DTX3L ARPC1B ISG15 B2M MX2 APOL3 NECAP2 TSPAN4 GBP4 ECM1 CD68 MAN2B2 OSCAR
CASP4 ANTXR2 JDP2 CD53 FTL INHBA CD274 PTX3 RAC2 FCGRT C1R ADORA2A MGAT1 IFIT2 CSF2 LILRB2 TYROBP TRIM22 PODN ENG PLAUR SP110 LILRB4 RCN3 DHX58
MMP19 SIGLEC1 HEG1 TIMP2 C1QTNF1 OAS3 ANXA5 MVP IFI6 SQOR SECTM1 IL15RA LAMA4 IGFBP7 IFIT1 LAP3 IL2RG CD14 IFIT3 STAT1 GPR84 CRISPLD2 LRRC32 GBP1 CTLA4
PILRA GAS6 LILRB1 MYL12A IRF7 BCL3 EHD2 GRN EFEMP2 FHL2 IL10RA TMEM119 LRP10 TGFBR2 CTSK MX1 HCK KANK2 APOLD1 SRPX2 EHD1 COL6A3 LAPTM5 IL2RA TRAC
TAP1 NLRC5 MYL9 ARPC4 IL32 TNFRSF1B BATF2 PDGFRB APOBEC3A CMKLR1 TWF2 SLCO3A1 TRBC2 TGFB1I1 FBLN5 DDR2 RHOG TRIM21 RP11-20I20.1 PAMR1 C3AR1 TSPO CD4 OAS2 IFITM2
PXDC1 TCIRG1 ICAM1 SPI1 IGFLR1 LGALS1 SP100 PSMB9 IRF1 GBP2 HAPLN3 MSC PARP12 STAT2 NINJ1 UBE2L6 CCR5 MXRA8 APOL2 RRAS MMP14 OAS1 GPSM3 IRF9 COL6A2
C1S LILRA6 RSAD2 CD248 LY6E TGFB1 SH3BGRL3 CAPZB PSMB10 COL6A1 CST7 GSTK1 SPHK1 DRAM1 PDCD1LG2 TOM1 IFI35 TNIP1 RNF19B PALM2AKAP2 PLEKHO1 CD44 ZNFX1 APOBEC3C EMILIN1

Gene set: Storm syndrome
